blood vessel remodeling (GO:0001974)
Mus musculus, miEAA, GO Annotations indirect mature

microRNAs (180):
mmu-miR-327, mmu-miR-669m-3p, mmu-miR-298-5p, mmu-miR-18a-5p, mmu-miR-1897-5p, mmu-miR-503-5p, mmu-miR-21a-5p, mmu-miR-343, mmu-miR-374b-5p, mmu-miR-592-5p, mmu-miR-669m-5p, mmu-miR-1961, mmu-miR-499-5p, mmu-miR-338-5p, mmu-miR-709, mmu-miR-5101, mmu-miR-295-3p, mmu-miR-541-5p, mmu-miR-200a-3p, mmu-miR-466a-5p, mmu-miR-760-3p, mmu-miR-133a-5p, mmu-miR-31-5p, mmu-miR-669n, mmu-miR-10b-5p,
mmu-miR-495-3p, mmu-miR-199a-5p, mmu-miR-3069-3p, mmu-miR-370-3p, mmu-miR-511-3p, mmu-miR-466o-3p, mmu-miR-125b-5p, mmu-miR-10a-5p, mmu-miR-466p-5p, mmu-miR-335-3p, mmu-miR-105, mmu-miR-599, mmu-miR-149-5p, mmu-miR-106a-5p, mmu-miR-882, mmu-miR-5135, mmu-miR-150-5p, mmu-let-7e-5p, mmu-miR-497a-5p, mmu-miR-30d-5p, mmu-miR-302b-3p, mmu-miR-466e-5p, mmu-miR-141-3p, mmu-miR-1a-3p, mmu-miR-674-5p,
mmu-miR-29a-3p, mmu-let-7b-5p, mmu-let-7i-5p, mmu-miR-301b-3p, mmu-miR-329-3p, mmu-miR-30c-5p, mmu-miR-27a-3p, mmu-miR-294-3p, mmu-miR-3090-5p, mmu-miR-129-5p, mmu-miR-203-3p, mmu-miR-384-3p, mmu-miR-665-3p, mmu-miR-9-5p, mmu-miR-148a-3p, mmu-miR-758-3p, mmu-miR-3085-3p, mmu-miR-30a-5p, mmu-miR-291a-3p, mmu-miR-17-5p, mmu-miR-1933-3p, mmu-miR-759, mmu-miR-703, mmu-miR-1896, mmu-miR-182-5p,
mmu-miR-124-5p, mmu-miR-466i-3p, mmu-miR-26a-5p, mmu-miR-16-5p, mmu-miR-337-3p, mmu-miR-1892, mmu-miR-363-5p, mmu-miR-93-5p, mmu-miR-212-5p, mmu-miR-876-5p, mmu-miR-5120, mmu-miR-466i-5p, mmu-miR-292a-5p, mmu-miR-1b-5p, mmu-miR-425-5p, mmu-miR-135a-5p, mmu-miR-106b-5p, mmu-miR-362-5p, mmu-miR-27b-3p, mmu-miR-450b-5p, mmu-miR-290a-5p, mmu-miR-375-3p, mmu-miR-381-3p, mmu-miR-706, mmu-miR-20b-5p,
mmu-miR-3082-5p, mmu-miR-34b-5p, mmu-miR-466d-5p, mmu-miR-466n-5p, mmu-miR-494-3p, mmu-miR-340-5p, mmu-miR-34c-5p, mmu-miR-17-3p, mmu-miR-297a-5p, mmu-miR-199b-3p, mmu-miR-384-5p, mmu-miR-1192, mmu-miR-126a-3p, mmu-miR-1198-5p, mmu-miR-669e-5p, mmu-miR-741-3p, mmu-miR-1187, mmu-miR-2136, mmu-miR-15a-5p, mmu-miR-3064-5p, mmu-miR-1930-5p, mmu-miR-135b-5p, mmu-miR-467f, mmu-miR-712-5p, mmu-miR-324-3p,
mmu-miR-23b-3p, mmu-miR-124-3p, mmu-miR-24-3p, mmu-miR-146a-5p, mmu-miR-466m-3p, mmu-miR-185-5p, mmu-miR-302d-3p, mmu-miR-3072-3p, mmu-miR-23a-3p, mmu-miR-466c-3p, mmu-let-7a-5p, mmu-miR-3074-2-3p, mmu-miR-1894-5p, mmu-miR-3065-5p, mmu-miR-466k, mmu-let-7d-5p, mmu-let-7f-5p, mmu-miR-3473c, mmu-miR-3095-3p, mmu-let-7g-5p, mmu-miR-139-5p, mmu-miR-1199-5p, mmu-miR-466b-3p, mmu-miR-29b-3p, mmu-miR-302a-3p,
mmu-miR-181a-5p, mmu-miR-223-3p, mmu-miR-145a-5p, mmu-miR-30e-5p, mmu-let-7c-5p, mmu-miR-3105-5p, mmu-miR-378a-3p, mmu-miR-20a-5p, mmu-miR-30b-5p, mmu-miR-346-3p, mmu-miR-466p-3p, mmu-miR-369-3p, mmu-miR-339-5p, mmu-miR-677-5p, mmu-miR-466f-3p, mmu-miR-133a-3p, mmu-miR-1943-5p, mmu-miR-466m-5p, mmu-miR-98-5p, mmu-miR-543-3p, mmu-miR-362-3p, mmu-miR-3108-5p, mmu-miR-466h-5p, mmu-miR-3473d, mmu-miR-539-3p,
mmu-miR-3473a, mmu-miR-466l-5p, mmu-miR-467a-5p, mmu-miR-431-5p, mmu-miR-466j
